exocyst
Saccharomyces cerevisiae S288C, Gene Ontology annotations

A vesicle tethering complex peripherally associated with the plasma membrane that determines where vesicles dock and fuse. At least eight complex components are conserved between yeast and mammals.

Identifier: GO:0000145
Synonyms: exocyst complex; Sec6/8 complex
Parent terms: is a vesicle tethering complex; part of cell cortex
Aspect: cellular component
Evidence codes: IBA biological aspect of ancestor; IDA direct assay; IEA electronic annotation; NAS non-traceable author statement

Genes annotated directly (9):
- EXO70 (GTP-Rho binding exocyst subunit EXO70): part of, NAS PMID:23836930; IDA PMID:8978675; IEA; IBA
- EXO84 (exocyst subunit EXO84): part of, IDA PMID:10438536; NAS PMID:23836930; IEA; IBA
- RCY1 (Rcy1p): part of, IBA
- SEC10 (exocyst subunit SEC10): part of, NAS PMID:23836930; IDA PMID:8978675; IBA
- SEC15 (Rab GTPase-binding exocyst subunit SEC15): part of, IDA PMID:1512289; NAS PMID:23836930; IDA PMID:7615633; IDA PMID:8978675; 1 more
- SEC3 (GTP-Rho binding exocyst subunit SEC3): part of, NAS PMID:23836930; IDA PMID:8978675; IEA; IBA
- SEC5 (exocyst subunit SEC5): part of, NAS PMID:23836930; IDA PMID:8978675; IEA; IBA
- SEC6 (SNARE-binding exocyst subunit SEC6): part of, NAS PMID:23836930; IDA PMID:7615633; IDA PMID:8978675; IEA; 1 more
- SEC8 (exocyst subunit SEC8): part of, IDA PMID:1512289; NAS PMID:23836930; IDA PMID:7615633; IDA PMID:8978675; 2 more
